# ionotropic sweet taste receptor activity

Organism: Drosophila melanogaster
Source: Gene Ontology annotations
Aspect: molecular function
Evidence codes: IBA biological aspect of ancestor; IMP mutant phenotype

Enables the transmembrane transfer of an ion by a channel that opens when a specific soluble sweet compound has been bound by the channel complex or one of its constituent parts.

Genes annotated directly (10):
- Gr64b (Gustatory receptor 64b): enables, IMP PMID:24474785; IBA
- Gr64c (Gustatory receptor 64c): enables, IMP PMID:24474785; IBA
- Gr64d (Gustatory receptor 64d): enables, IMP PMID:24474785; IBA
- Gr64e (Gustatory receptor 64e): enables, IMP PMID:24474785; IBA
- Gr43a (Gustatory receptor 43a): enables, IMP PMID:24474785
- Gr64a (Gustatory receptor 64a): enables, IMP PMID:24474785; IBA
- Gr59c (Gustatory receptor 59c): enables, IMP PMID:24474785
- Gr64f (Gustatory receptor 64f): enables, IMP PMID:24474785; IBA
- Gr61a (Gustatory receptor 61a): enables, IMP PMID:24474785; IBA
- Gr5a (Gustatory receptor 5a): enables, IBA

Identifier: GO:0170023
Parent terms: is a ionotropic taste receptor activity
